Phenotype: abnormal spleen weight
Species: Mus musculus
Database: Mouse Genome Informatics, Mammalian Phenotype annotations of single-gene genotypes
Description: anomaly in the average weight of the organ that functions to filter blood and to store red corpuscles and platelets
Identifier: MP:0004951
Synonyms: abnormal splenic weight
Parent terms: is a abnormal spleen size
Child terms with annotated genes: increased spleen weight (255); decreased spleen weight (102)
Further genes annotated only to more specific terms: 350

Genes whose perturbation gives this phenotype (1):
- Tlr4 (toll-like receptor 4): Tlr4<Lps-d>/Tlr4<Lps-d> PMID:8982246
